# ARNTL2 (basic helix-loop-helix ARNT like 2)

Organism: Homo sapiens
Source: ChEA3 tissue library, heart
Content: genes co-expressed with the factor in samples of this tissue

Co-expressed genes (300):
YES1 ASCC3 CCND1 MMP1 DCBLD2 UHRF2 AK5 TMED2 UBA6 NRIP3 H2BC13 CEP170 AC127070.1 SLC4A7 SMURF2 ADAMTS6 NEFM WDR36 TMTC3 H2AC14 H2AC4 NT5E TMX1 BZW1 NOC3L
MDM2 SHCBP1 RPS11P5 LIPG FLNA ANXA10 STX6 SLC1A1 SLC9A7 ARF6 H2BC17 TNPO1 WDR43 DOCK10 UGDH MET H2AC15 WDFY1 ZDHHC20 AXL GALNT4 GPD2 H4C13 FLNB GNB4
RARS1 TOPORS POP1 PI4K2B H2AC13 ATL3 RNF182 YIPF5 SLC7A5P1 ENDOD1 ZNF215 FANCB H3C3 CLTC FOXL1 SLC71A2 TMX2P1 EDEM3 ZCCHC7 AADACP1 ATP6V1A NANP H2BC10 UCK2 MPP4
CEP170P1 H4C4 FAM171B TMEM200A C2CD2 CRIM1 LCTL LIN7C PGM3 TRPV2 MCFD2 GPR180 RP2 TRIM37 AL109923.1 DSEL H4C14 SACS CAPZA1 ZUP1 UHRF1 ERI1 IFNE NALCN SPTLC2
RFX8 RP11-541M12.3 TWF1 RGS7 SPTY2D1 DCTN5 CEP55 HPS3 SLFN12 APAF1 CORO1C RPGRIP1L MYO1B ALCAM UGGT1 PDCL BTBD10 SKIC3 SATB2 ATP11C CDK17 INSYN2B RP11-439M15.1 TAF1B H2BC11
AP4E1 TTC27 ADAM10 SNX25 SPRED1 TMEM181 H2BC3 DOCK7 MAN2A1 AGPS RPS6KC1 PHLPP2 AMFR ANKIB1 HIF1A STX2 ALDH18A1 RAI14 GALNT7 LRRC59 H4C8 RP11-613M10.8 CDC50A MAK16 ATP13A3
ACTR3 MTHFD1L NRIP1 OSBPL3 CEPT1 CAVIN1 SLC30A7 GOLGA3 NCBP1 BBS7 PGM2 GFPT1 BCAT1 CRK CANX SEC23A RECQL FAM114A1 TMEM184C POLH SURF4 SYNJ2 WASHC4 TRPC4 UTP25
BACH1 FGF5 DYNC1H1 SLC20A1 SLC25A15 COPB1 ANXA2 TCP11L1 KLHL20 NLRP10 DNAJC3 H3C1 SEC24A INTS13 RGMB AKT3 H3C7 HLCS TRIM5 EXOC5 RAB3B ZMYM1 RP1-34B20.21 SRGAP2C SENP5
NSF ZDHHC13 MTMR2 RASA2 FBN1 SLC12A2 STXBP5 BUB3 ULBP3 ATP8B1 GMFB CTD-2547E10.3 METTL6 TATDN2P2 TWSG1 MYOF H2AC19 STEAP1B SH3RF1 MFAP3 CCIN XYLB GOLT1B FNDC3B CDH6
ESYT1 CARNMT1 THBS1 RASSF8 VPS4B PSMD5 H3C15 H3C14 JRKL EVA1A SKIL MAP4K5 HEATR3 LYPD1 SOAT1 ANKRD30B COPB2 GTF2H3 STT3A FICD SRBD1 HACD4 SAMD3 SLC38A2 KIF3B
CLPB ZNF557 SEL1L3 CCDC18 H3C13 FRMD6 POMK UACA CTD-2375G15.1 NIBAN2 DNAJC14 RGPD8 ENTPD7 MAP4K4 PPP4R1 WRN DDX20 CCT5 ZNF28 SWAP70 FZD6 HDLBP BAG5 DNAH5 CLMP
PHAX NOCT PRKCI IARS1 ESM1 ADGRL2 WDCP RAB23 LUZP1 TMED7 IFNWP19 DNMBP F2R PIGN ADAM9 NMT2 ITGA2 LSM11 SAMD15 CCDC15 HAS1 SSR1 HAUS6 NF2 CD2AP
